GO term: long-chain fatty acid-CoA ligase activity
Species: Arabidopsis thaliana
Database: Gene Ontology annotations
Description: Catalysis of the reaction: a long-chain fatty acid + ATP + CoA = a long-chain fatty acyl-CoA + AMP + diphosphate. A long-chain fatty acid has an aliphatic tail containing 13 to 22 carbons.
Identifier: GO:0004467
Synonyms: long-chain acyl-CoA synthetase activity; long-chain-fatty-acid-CoA ligase activity; long-chain-fatty-acyl-CoA synthetase activity
Parent terms: is a fatty acid-CoA ligase activity
Aspect: molecular function
Evidence codes: IBA biological aspect of ancestor; IDA direct assay; IEA electronic annotation; IMP mutant phenotype; TAS traceable author statement

Genes annotated directly (12):
- ACOS5 (acyl-CoA synthetase 5): enables, IDA PMID:19218397; IBA
- LACS1 (AMP-dependent synthetase and ligase family protein): enables, IDA PMID:12177484; IDA PMID:19392700; IEA; IBA
- LACS2 (long-chain acyl-CoA synthetase 2): enables, IDA PMID:12177484; IDA PMID:14973169; IEA; IBA
- BAT1: enables, IDA PMID:23071642
- LACS8 (AMP-dependent synthetase and ligase family protein): enables, IDA PMID:12177484; IEA; IBA
- LACS6 (long-chain acyl-CoA synthetase 6): enables, IDA PMID:12177484; IDA PMID:12366803; TAS PMID:16256065; IEA; 1 more
- LACS3 (AMP-dependent synthetase and ligase family protein): enables, IDA PMID:12177484; IEA; IBA
- LACS9 (long chain acyl-CoA synthetase 9): enables, IDA PMID:12177484; IEA; IBA
- WSD1 (O-acyltransferase (WSD1-like) family protein): enables, IMP PMID:30729606
- LACS4 (AMP-dependent synthetase and ligase family protein): enables, IDA PMID:12177484; IDA PMID:33631795; IEA; IBA
- AT4G11030 (AMP-dependent synthetase and ligase family protein): enables, IDA PMID:12177484; IEA; IBA
- LACS7 (long-chain acyl-CoA synthetase 7): enables, IDA PMID:12177484; IDA PMID:12366803; TAS PMID:16256065; IEA; 1 more

Genes annotated directly: enables, IEA (4):
AT4G05160, AT4G19010, AT5G63380, OPCL1
